clathrin light chain binding
Danio rerio, Gene Ontology annotations

Binding to a clathrin light chain.

Identifier: GO:0032051
Parent terms: is a clathrin binding
Aspect: molecular function
Evidence codes: IEA electronic annotation

Genes annotated directly: enables, IEA (4):
cltca, caly, cltcb, cltcl1
